infantile onset multisystem autoimmune disease 2
Caenorhabditis elegans, Alliance of Genome Resources disease annotations

An infantile onset multisystem autoimmune disease that has material basis in compound heterozygous mutation in the ZAP70 gene on chromosome 2q12.

Identifier: DOID:0061161
Synonyms: ADMIO2
Parent terms: is a autosomal recessive disease; is a infantile onset multisystem autoimmune disease
Evidence codes: IEA electronic annotation

Associated genes (6):
- T25B9.5 (Tyrosine-protein kinase): implicated via orthology, IEA based on ZAP70 (Hsa)
- C34F11.5 (Tyrosine-protein kinase): implicated via orthology, IEA based on ZAP70 (Hsa)
- Y69E1A.3 (Tyrosine-protein kinase): implicated via orthology, IEA based on ZAP70 (Hsa)
- K09B11.5 (Tyrosine-protein kinase): implicated via orthology, IEA based on ZAP70 (Hsa)
- kin-21 (Tyrosine-protein kinase): implicated via orthology, IEA based on ZAP70 (Hsa)
- Y52D5A.2 (Tyrosine-protein kinase): implicated via orthology, IEA based on ZAP70 (Hsa)
